GO term: alpha-N-acetylglucosaminidase activity
Species: Mus musculus
Database: Gene Ontology annotations
Description: Catalysis of the hydrolysis of terminal non-reducing N-acetyl-D-glucosamine residues in N-acetyl-alpha-D-glucosaminides.
Identifier: GO:0004561
Parent terms: is a hexosaminidase activity
Aspect: molecular function
Evidence codes: IBA biological aspect of ancestor; IEA electronic annotation; IMP mutant phenotype

Genes annotated directly (1):
- Naglu (alpha-N-acetylglucosaminidase (Sanfilippo disease IIIB)): enables, IMP PMID:10588735; IMP (part of heparan sulfate proteoglycan catabolic process) PMID:10588735; IEA; IBA
